# kmt2ca

Organism: Danio rerio
Source: FishEnrichr library GO Biological Process 2018
Set type: genes annotated to a Gene Ontology biological process

Genes (53):
ascl1a, ccnl1a, ccnl1b, cxxc1b, etv4, foxn4, foxo1a, foxo1b, gal, helt, hnf1a, hnf1ba, hnf1bb, hoxa2b, hoxb2a, hoxb3a, hoxc3a, ikzf1, ikzf2, ikzf5, kat5a, kat5b, kat6a, kat6b, kat7a,
kat7b, kmt2cb, kmt2d, lhx1a, med30, myf5, myf6, neurog1, nrip1a, nrip1b, otx5, pax6a, pax6b, runx2b, sfr1, si:ch211-166g5, si:dkey-29b11, sox1a, sox1b, sox32, sox8a, sox8b, tead3a, tead3b, tfap2b,
thraa, thrab, znf296
